# Severe Aspergillus infection

Organism: Homo sapiens
Source: Human Phenotype Ontology gene annotations

Increased susceptibility to Aspergillus infections as manifested by a severe or invasive infection with Aspergillus.

Genes with this phenotype in their diseases (1):
- AK2 (adenylate kinase 2): reticular dysgenesis (OMIM:267500, 1/1)

Identifier: HP:5210100
Synonyms: Disseminated aspergillosis; Invasive aspergillosis
Parent terms: is a Invasive fungal infection; is a Unusual Aspergillus infection
